developmental and epileptic encephalopathy, 43
Homo sapiens, GenCC gene-disease validity submissions

Identifier: MONDO:0014921

Genes (1):
- GABRB3 (gamma-aminobutyric acid type A receptor subunit beta3): definitive (autosomal dominant, Ambry Genetics); strong (autosomal dominant, Labcorp Genetics (formerly Invitae)) PMID:412490 PMID:9108119; strong (autosomal dominant, PanelApp Australia) PMID:23934111 PMID:27476654
